small intestine crypt of lieberkuhn
Mus musculus, Alliance of Genome Resources curated wild-type expression

Identifier: EMAPA:35777
Parent terms: is a crypt of lieberkuhn; part of small intestine
Child terms with annotated genes: crypt of Lieberkuhn of duodenum (2); crypt of Lieberkuhn of ileum (5); crypt of Lieberkuhn of jejunum (5)
Aspect: anatomical structure

Genes expressed here (57):
- Adh1 (alcohol dehydrogenase 1 (class I)): (TS28, RNA in situ) PMID:8892527
- Arf6 (ARF GTPase 6): (TS28, RNA in situ) PMID:21069828; (TS27, RNA in situ) PMID:21069828
- Aspm (abnormal spindle microtubule assembly): (TS28, RNA in situ) PMID:12351193
- Atp9a (ATPase, class II, type 9A): (TS28, RNA in situ) PMID:11015572
- Cdx1 (caudal type homeobox 1): (TS27, immunohistochemistry) PMID:11040183; (TS28, immunohistochemistry) PMID:11040183
- Cdx2 (caudal type homeobox 2): (TS28, immunohistochemistry) PMID:28862703; (TS28, immunohistochemistry) PMID:11040183; 2 more
- Csrp2 (cysteine and glycine-rich protein 2): (TS28, RNA in situ) PMID:11748300
- Dll1 (delta like canonical Notch ligand 1): (TS28, RNA in situ) PMID:12617809
- Dll4 (delta like canonical Notch ligand 4): (TS28, RNA in situ) PMID:12617809
- Foxa1 (forkhead box A1): (TS28, immunohistochemistry) PMID:18336786; (TS27, immunohistochemistry) PMID:18336786
- Foxa2 (forkhead box A2): (TS28, immunohistochemistry) PMID:18336786
- Fzd5 (frizzled class receptor 5): (TS28, RNA in situ) PMID:15778706; (TS27, RNA in situ) PMID:15778706
- Gsdmc (gasdermin C): (TS28, RNA in situ) PMID:17350798
- Gsdmc2 (gasdermin C2): (TS28, RNA in situ) PMID:17350798
- Gsdmc3 (gasdermin C3): (TS28, RNA in situ) PMID:17350798
- Gsdmc4 (gasdermin C4): (TS28, RNA in situ) PMID:17350798
- Gsdmd (gasdermin D): (TS28, RNA in situ) PMID:17350798
- Gucy2c (guanylate cyclase 2c): (TS28, RNA in situ) PMID:8780725
- Hes1 (hes family bHLH transcription factor 1): (TS28, RNA in situ) PMID:12617809
- Hes5 (hes family bHLH transcription factor 5): (TS28, RNA in situ) PMID:12617809
- Hes6 (hairy and enhancer of split 6): (TS28, RNA in situ) PMID:12617809
- Hes7 (hes family bHLH transcription factor 7): (TS28, RNA in situ) PMID:12617809
- Jag1 (jagged 1): (TS28, RNA in situ) PMID:12617809
- Lfng (LFNG O-fucosylpeptide 3-beta-N-acetylglucosaminyltransferase): (TS28, RNA in situ) PMID:12617809
- Lgals9 (lectin, galactose binding, soluble 9): (TS28, immunohistochemistry) PMID:9153289
- Lgr4 (leucine-rich repeat-containing G protein-coupled receptor 4): (TS28, RNA in situ) PMID:21508962; (TS28, RT-PCR) PMID:21508962; 2 more
- Lgr5 (leucine rich repeat containing G protein coupled receptor 5): (TS28, RNA in situ) PMID:17934449; (TS28, northern) PMID:17934449; 5 more
- Lrig1 (leucine-rich repeats and immunoglobulin-like domains 1): (TS28, immunohistochemistry) PMID:30323305; (TS28, knock-in reporter) PMID:30323305
- Magoh (mago homolog, exon junction complex core component): (TS28, RT-PCR) PMID:16009965
- Mki67 (antigen identified by monoclonal antibody Ki 67): (TS28, immunohistochemistry) PMID:17934449
- Myc (Myc proto-oncogene, bHLH transcription factor): (TS28, RNA in situ) PMID:7896882
- Notch1 (notch 1): (TS28, RNA in situ) PMID:12617809
- Notch2 (notch 2): (TS28, RNA in situ) PMID:12617809
- Npm1 (nucleophosmin 1): (TS28, immunohistochemistry) PMID:16027046
- Parp1 (poly (ADP-ribose) polymerase family, member 1): (TS28, RNA in situ) PMID:18069692
- Pcdh1 (protocadherin 1): (TS28, RNA in situ) PMID:18729229
- Peg3 (paternally expressed 3): (TS28, immunohistochemistry) PMID:21709251
- Prom1 (prominin 1): (TS28, knock-in reporter) PMID:19324043; (TS28, RNA in situ) PMID:19324043; 1 more
- Ptprc (protein tyrosine phosphatase receptor type C): (TS28, immunohistochemistry) PMID:18195351
- Pum1 (pumilio RNA-binding family member 1): (TS28, RT-PCR) PMID:16009965
- Rbm19 (RNA binding motif protein 19): (TS28, immunohistochemistry) PMID:16027046; (TS28, RNA in situ) PMID:16027046
- Rbm8a2 (RNA binding motif protein 8A2): (TS28, RT-PCR) PMID:16009965; (TS28, RNA in situ) PMID:16009965
- Rfng (RFNG O-fucosylpeptide 3-beta-N-acetylglucosaminyltransferase): (TS28, RNA in situ) PMID:12617809
- Ripk3 (receptor-interacting serine-threonine kinase 3): (TS28, immunohistochemistry) PMID:25575566
- Rnaseh2a (ribonuclease H2, large subunit): (TS28, immunohistochemistry) PMID:22579044
- Rnaseh2b (ribonuclease H2, subunit B): (TS28, immunohistochemistry) PMID:22579044
- Rnaseh2c (ribonuclease H2, subunit C): (TS28, immunohistochemistry) PMID:22579044
- Scin (scinderin): (TS28, immunohistochemistry) PMID:9819354
- Sis (sucrase isomaltase): (TS28, RNA in situ) PMID:16009965
- Slc1a4 (solute carrier family 1 (glutamate/neutral amino acid transporter), member 4): (TS28, immunohistochemistry) PMID:15631009
- Spire2 (spire type actin nucleation factor 2): (TS28, RNA in situ) PMID:20723621
- Stau1 (staufen double-stranded RNA binding protein 1): (TS28, immunohistochemistry) PMID:16009965; (TS28, RT-PCR) PMID:16009965; 1 more
- Tcf4 (transcription factor 4): (TS28, RNA in situ) PMID:16027046
- Tob2 (transducer of ERBB2, 2): (TS28, immunohistochemistry) PMID:39478207
- Usp48 (ubiquitin specific peptidase 48): (TS28, immunohistochemistry) PMID:25575566
- Vbp1 (von Hippel-Lindau binding protein 1): (TS28, RNA in situ) PMID:9931330
- Wdr43 (WD repeat domain 43): (TS28, RNA in situ) PMID:17934449

Further genes annotated to more specific terms (8):
- Defa1 (defensin, alpha 1)
- Htr2b (5-hydroxytryptamine (serotonin) receptor 2B)
- Mmp7 (matrix metallopeptidase 7)
- Birc5 (baculoviral IAP repeat-containing 5)
- Cdh1 (cadherin 1)
- Msi1 (musashi RNA-binding protein 1)
- Sinhcaf (SIN3-HDAC complex associated factor)
- Pcna (proliferating cell nuclear antigen)
